Set: Congenital Hernia Of Foramen Of Bochdalek
Species: Homo sapiens
Database: Harmonizome dataset DisGeNET Gene-Disease Associations
Link: https://www.disgenet.org/browser/0/1/0/C0265700
Set type: disease
Association: gene-disease associations curated from genetic association studies
Measurement: genetic association by data aggregation from genome-wide association and other genetic association studies

Genes (21):
- CCL2 (C-C motif chemokine ligand 2)
- CCN2 (cellular communication network factor 2)
- DES (desmin)
- DISP1 (dispatched RND transporter family member 1)
- EPO (erythropoietin)
- FGFRL1 (fibroblast growth factor receptor like 1)
- FOXC2 (forkhead box C2)
- FOXF1 (forkhead box F1)
- FREM1 (FRAS1 related extracellular matrix 1)
- GATA4 (GATA binding protein 4)
- IGF1R (insulin like growth factor 1 receptor)
- IGF2R (insulin like growth factor 2 receptor)
- INSR (insulin receptor)
- KCNQ5 (potassium voltage-gated channel subfamily Q member 5)
- MYOD1 (myogenic differentiation 1)
- PIM1 (Pim-1 proto-oncogene, serine/threonine kinase)
- RHOA (ras homolog family member A)
- RPS19 (ribosomal protein S19)
- STAT3 (signal transducer and activator of transcription 3)
- WNT11 (Wnt family member 11)
- WT1 (WT1 transcription factor)
